programmed cell death
Xenopus tropicalis, Gene Ontology annotations

A process which begins when a cell receives an internal or external signal and activates a series of biochemical events (signaling pathway). The process ends with the death of the cell.

Identifier: GO:0012501
Parent terms: is a cell death
Child terms with annotated genes: apoptotic process (121); programmed necrotic cell death (5); granzyme-mediated programmed cell death signaling pathway (3); pyroptotic cell death (1); mitochondrial outer membrane permeabilization involved in programmed cell death (1)
Aspect: biological process
Evidence codes: IBA biological aspect of ancestor; IEA electronic annotation; IMP mutant phenotype

Genes annotated directly (2):
- htra2 (htra serine peptidase 2): acts upstream of or within, IEA | involved in, IBA
- ctnnbl1 (catenin beta like 1): acts upstream of or within negative effect, IMP PMID:14745953

Genes annotated directly: acts upstream of or within, IEA (4):
traf2, casp2, pjvk, gsdme

Genes annotated directly: involved in, IBA (4):
- ninj2 (ninjurin 2)
- htra4 (htra serine peptidase 4)
- LOC100493356 (ninjurin-2)
- htra1 (htra serine peptidase 1)

Further genes annotated to more specific terms (128):
pdcd2l, prune2, casp3.2, atcay, siva1, LOC101734738, LOC100487218, nlrp1, bnipl, bcl2l13, tnfrsf21, topors, tnfrsf14, birc6, mlkl, hic2, hipk1, aifm1, LOC101732341, stk4, tp63, cdk5, xkr4, dffa, LOC101735170,
dapk1, LOC116407632, xkr6, cul1, fhit, casp7, xkr7, plekho2, hspd1, pdcd6, cdip1, ppp1r13b, bid, diablo, tnfsf12, casp8ap2, bcl2l11, dedd2, xkr8, tnfrsf10b, tfpt, cyfip2, cidea, bcl2l1, ern2,
fam162a, casp6, exog, dap3, aatk, bcl2, cul3, apaf1, dido1, bad, relt, LOC116407562, atg3, rhot2, ddit4, plscr3, dedd, ddit3, plscr4, dnase2b, LOC100487884, LOC108648783, gzmak, pawr, tp53,
crip1, mllt11, map3k5, LOC100489307, tp73, faslg, LOC101732196, anxa6, uri1, fas, endog, lonrf2, dicer1, cidec, bax, XB5812047, bak1, hic1, bnip2, bcl10, melk, bnip3, dnm1l, gramd4, prkdc,
dffb, tradd, aifm3, aifm2, LOC108644487, gzma, cyld, hipk2, chn2, bcl2l2, tchp, notch2, traf7, casp9, dnase2, sav1, dap, cideb, bmf, XB5962685, rnf152, chek2, ninj1, ern1, coa8,
bok, bnip3l, mcl1
